Organism: Homo sapiens
Source: miEAA, GO Annotations indirect mature

microRNAs (104):
hsa-miR-3194-3p, hsa-miR-202-3p, hsa-miR-3714, hsa-miR-511-3p, hsa-miR-329-3p, hsa-miR-223-5p, hsa-miR-1269a, hsa-miR-3924, hsa-miR-5691, hsa-miR-101-5p, hsa-miR-5580-3p, hsa-miR-1277-5p, hsa-miR-6884-3p, hsa-miR-15a-5p, hsa-miR-506-3p, hsa-miR-338-5p, hsa-miR-4704-5p, hsa-miR-335-5p, hsa-miR-548s, hsa-miR-5011-5p, hsa-miR-1273h-5p, hsa-miR-208a-3p, hsa-miR-30c-1-3p, hsa-miR-362-3p, hsa-miR-515-5p,
hsa-miR-4766-5p, hsa-miR-199a-5p, hsa-miR-8085, hsa-miR-548n, hsa-miR-149-5p, hsa-miR-92b-3p, hsa-miR-6731-5p, hsa-miR-130a-3p, hsa-miR-129-5p, hsa-miR-6805-3p, hsa-miR-1231, hsa-miR-495-3p, hsa-miR-6748-5p, hsa-miR-16-5p, hsa-miR-3926, hsa-miR-30b-3p, hsa-miR-26b-5p, hsa-miR-6780a-5p, hsa-miR-632, hsa-miR-3529-3p, hsa-miR-136-3p, hsa-miR-19b-3p, hsa-miR-6513-5p, hsa-miR-651-3p, hsa-miR-1247-5p,
hsa-miR-374a-3p, hsa-miR-6867-5p, hsa-miR-5196-3p, hsa-miR-3122, hsa-miR-4691-5p, hsa-miR-1323, hsa-miR-1249-3p, hsa-miR-96-5p, hsa-miR-194-5p, hsa-miR-132-3p, hsa-miR-140-5p, hsa-miR-105-5p, hsa-miR-6878-5p, hsa-miR-3689b-3p, hsa-miR-19a-3p, hsa-miR-6792-3p, hsa-miR-4793-5p, hsa-miR-524-5p, hsa-miR-3689c, hsa-miR-190a-3p, hsa-miR-4668-5p, hsa-miR-519e-5p, hsa-miR-8485, hsa-miR-592, hsa-miR-6779-5p,
hsa-miR-6759-5p, hsa-miR-6788-5p, hsa-miR-155-5p, hsa-miR-548o-3p, hsa-miR-1-3p, hsa-miR-562, hsa-miR-21-5p, hsa-miR-206, hsa-miR-6793-5p, hsa-miR-138-5p, hsa-miR-3689a-3p, hsa-miR-136-5p, hsa-let-7b-5p, hsa-miR-181a-5p, hsa-miR-3910, hsa-miR-101-3p, hsa-miR-499a-5p, hsa-miR-574-5p, hsa-miR-4783-5p, hsa-miR-933, hsa-miR-555, hsa-miR-124-3p, hsa-miR-450a-1-3p, hsa-miR-3148, hsa-miR-887-5p,
hsa-miR-145-5p, hsa-miR-30c-2-3p, hsa-miR-3913-5p, hsa-miR-4288

microRNA set: positive regulation of mesenchymal stem cell differentiation (GO:2000741)
